ZNF226 (zinc finger protein 226)
Homo sapiens, ChEA3 tissue library, all tissues

Content: genes co-expressed with the factor in samples of this tissue

Co-expressed genes (300):
AC009502.1 ZNF224 C2CD4D ZNF699 ZNF304 ZNF221 WSB1 DZANK1 ZNF577 ZC3H12B ZNF677 ZNF605 RP11-545E8.1 CTC-471J1.10 BNIP3P11 RO60 SSBP2 ZNF708 MARCHF6 ZNF829 RP3-520B18.1 ZNF442 ZNF8 RP11-611O2.2 RANBP17
BTF3P6 TRO ZNF776 ZNF649 SAA3P TM2D3 CEP95 EIF1 SLC32A1 CDH7 ARMH4 NREP RP13-140E4.1 ZNF292 RPSAP16 RP11-80H18.3 AMN1 ZNF10 FXYD6 RBBP5 ZNF460 KMT2E GARNL3 MLLT11 ZNF419
CRYZL1 RTN1 MAGED4B GPR156 ZNF790 WASF1 GPR50 AMER2 MLLT10 ZNF793 RP11-17M15.2 PAAF1 OSBPL9P4 SMIM8 ALOXE3 FNBP1L RP11-177B4.1 PTBP2 AL365202.1 ZNG1E RP11-244H3.4 MORN4 MAP1B METTL22 ZNF233
C5orf46 ZSCAN21 ZNF549 GSTA4 MORF4L1P1 FBXO36 SOX5 TUBB2B MIP PCDHB2 PJA1 CCDC90B MAGED1 TRAPPC2 C9orf72 NFYA RP11-574K11.27 RAD54L2 KLF12 KCNV1 RAB3IP ZNF527 PSPHP1 ZNF566 ZNF382
KB-1980E6.2 PDE6A ZNF559-ZNF177 KLHDC10 RP11-551L14.4 MBD5 SIAH3 TUT4 SETBP1 RP1-272E8.1 MAGEL2 EFR3B FAM227A ZNF544 ZNF260 TMEM186 ZSCAN12 HSF2 CBX5 RP1-76C18.1 SLC16A14 CRMP1 SRP9 ZNF415 NUDCD2
ZFP14 CTD-3006G17.2 ZNF711 LAMTOR3 CTC-329H14.1 TUBA1A ZNF37A TTC5 STRAP AC073072.1 PCDHA9 AASDHPPT GNG2 LYG2 ZNF300 MAGED2 GUSBP2 TAF7 RGPD5 CIBAR1 TMEM67 ZBTB25 AP002962.1 ST8SIA2 SRGAP3
IP6K2 GRM6 ZNF285 ANKRD46 PPP2R2B PDZRN4 AC004980.9 ZNF737 CXADR C18orf32 MRFAP1L1 ATPAF2 ZNF891 FAM229B RP11-175B9.2 WDR17 SYNE2 TCF23 NSUN6 ZNF713 ZNF431 HMGB3P4 IZUMO2 ATF7IP CTB-50E14.5
LRRC49 RPAIN ARL17A BMS1P17 TRIM73 ZNF19 CLVS1 RSPRY1 SIM2 KIF3A GRIA1 DYNC2LI1 MAGEH1 KLHL9 RP11-167N4.4 CEP89 ZNF485 ZNF570 SLITRK2 ZNF585A RALYL SCGB2B2 TMEM105 IPO9 PHIP
LRRTM2 IMMP1L ZNF674 PRPSAP2 PKD2L2 RP11-203I2.2 ADGRB3 PRR3 COX11P1 SPATA6L LINC02210 USP49 RP11-1415C14.3 TIGD1 MAP2 RNF180 BLCAP GDAP1 AP006285.1 AP006285.2 CEP68 ZNF84 EXO5 AK9 FEZ1
RP11-585F1.6 SBNO1 C12orf76 NAP1L3 CTC-281F24.3 RP11-113K21.1 BRD3OS LMO3 MORF4L1 RP11-492D6.3 MCF2L2 AMZ2P1 ZNF623 RP11-113D6.10 ANKRA2 SARAF AC007326.1 KLHL28 MRPL42 ZNF714 CPLANE1 BMS1P2 TRA2A DEPDC4 GABARAPL2
NUDT11 RP11-44F14.1 PKD1L2 MCM6 ZNF791 VSX1 AFF3 ZNF160 ATAT1 ZNF230 C3orf70 MORF4L2 PRDM7 PATE2 TET1 BZW1P1 YWHAQP5 VPS35L ZNF542P REEP1 ATXN7L3B ZDHHC15 AHI1 SHPRH INA
RP11-217O12.1 PGAP1 PRR4 RP11-26J3.4 AL645728.1 ZNF483 JPT1 ORC4 RP11-484L7.2 RP11-101E5.7 DACH2 RP11-208G20.2 MRPS31P5 ZNF675 ZNF738 HDAC2 NPFFR1 JAKMIP2 DLX6 LHFPL5 ZNF519 TMCC1 RP11-490D19.8 ZNF564 NAA35
